FRG1BP (Homo sapiens): relations recorded in curated interaction databases

FRG1BP interacts with APP (BioGRID) [PMID 21832049]; KPNA6 (BioGRID) [PMID 25416956]; SAE1 (BioGRID) [PMID 26344197].